Organism: Candidozyma auris
Source: Gene Ontology annotations
Aspect: molecular function
Evidence codes: IEA electronic annotation

Genes annotated directly (3):
- B9J08_000722: enables, IEA
- CJI97_000723: enables, IEA
- CJI97_005719: enables, IEA

GO term: mating pheromone activity
The activity of binding to and activating specific cell surface receptors, thereby inducing a behavioral or physiological response(s) from a responding organism or cell that leads to the transfer or union of genetic material between organisms or cells. The mating pheromone can either be retained on the cell surface or secreted.
Identifier: GO:0000772
Parent terms: is a pheromone activity
